Phenotype: Aphasia
Organism: Homo sapiens
Source: Human Phenotype Ontology gene annotations
An acquired language impairment of some or all of the abilities to produce or comprehend speech and to read or write.
Identifier: HP:0002381
Synonyms: Difficulty finding words; Losing words; Loss of words
Parent terms: is a Abnormal speech pattern
Child terms with annotated genes: Expressive aphasia (13); Anomic aphasia (10)

Genes with this phenotype in their diseases (95):
- TCF4 (transcription factor 4): Pitt-Hopkins syndrome (ORPHA:2896, very frequent)
- FLCN (folliculin): Potocki-Lupski syndrome (OMIM:610883)
- POLR1B (RNA polymerase I subunit B): Treacher-Collins syndrome (ORPHA:861, occasional)
- KRAS (KRas proto-oncogene, GTPase): Encephalocraniocutaneous lipomatosis (ORPHA:2396, frequent)
- NOTCH3 (notch receptor 3): CADASIL (ORPHA:136, very rare); autosomal recessive cerebral arteriopathy with subcortical infarcts and leukoencephalopathy 1 (OMIM:621295, 1/1)
- LGI1 (leucine rich glioma inactivated 1): Epilepsy with auditory features (ORPHA:101046, frequent)
- HTRA1 (HtrA serine peptidase 1): cerebral arteriopathy, autosomal recessive, with subcortical infarcts and leukoencephalopathy 2 (OMIM:600142, 1/1)
- L1CAM (L1 cell adhesion molecule): MASA syndrome (OMIM:303350); MASA syndrome (ORPHA:2466, very frequent)
- CST3 (cystatin C): autosomal dominant adult-onset leukodystrophy without amyloid angiopathy (OMIM:621214, 1/1)
- TOMM40 (translocase of outer mitochondrial membrane 40): Early-onset autosomal dominant Alzheimer disease (ORPHA:1020, occasional)
- EHMT1 (euchromatic histone lysine methyltransferase 1): Kleefstra syndrome due to 9q34 microdeletion (ORPHA:96147, very frequent)
- MT-ND4 (mitochondrially encoded NADH dehydrogenase 4): MELAS (ORPHA:550, very frequent)
- MT-TS2 (mitochondrially encoded tRNA serine 2 (AGU/C)): MELAS (ORPHA:550, very frequent)
- RELN (reelin): Epilepsy with auditory features (ORPHA:101046, frequent)
- VCP (valosin containing protein): inclusion body myopathy with Paget disease of bone and frontotemporal dementia type 1 (OMIM:167320, 11/11); Inclusion body myopathy with Paget disease of bone and frontotemporal dementia (ORPHA:52430, occasional); Behavioral variant of frontotemporal dementia (ORPHA:275864, very frequent); 1 more
- MT-ND5 (mitochondrially encoded NADH dehydrogenase 5): MELAS (ORPHA:550, very frequent)
- SCN5A (sodium voltage-gated channel alpha subunit 5): Isolated atrial standstill (ORPHA:1344, occasional)
- SMARCA2 (SWI/SNF related BAF chromatin remodeling complex subunit ATPase 2): Nicolaides-Baraitser syndrome (ORPHA:3051, very frequent)
- UFD1 (ubiquitin recognition factor in ER associated degradation 1): 22q11.2 deletion syndrome (ORPHA:567, very frequent)
- HCCS (holocytochrome c synthase): Microphthalmia with linear skin defects syndrome (ORPHA:2556, occasional)
- ARVCF (ARVCF delta catenin family member): 22q11.2 deletion syndrome (ORPHA:567, very frequent)
- RAI1 (retinoic acid induced 1): 17p11.2 microduplication syndrome (ORPHA:1713, very frequent); Potocki-Lupski syndrome (OMIM:610883)
- PLEC (plectin): Epidermolysis bullosa simplex with muscular dystrophy (ORPHA:257, very frequent)
- TMEM106B (transmembrane protein 106B): Semantic dementia (ORPHA:100069, very frequent); Behavioral variant of frontotemporal dementia (ORPHA:275864, very frequent); Progressive non-fluent aphasia (ORPHA:100070, very frequent)
- SQSTM1 (sequestosome 1): Behavioral variant of frontotemporal dementia (ORPHA:275864, very frequent)
- POLR1C (RNA polymerase I and III subunit C): Treacher-Collins syndrome (ORPHA:861, occasional)
- ADA2 (adenosine deaminase 2): Sneddon syndrome (ORPHA:820, occasional); deficiency of adenosine deaminase 2 (OMIM:615688, 1/1)
- CACNA1A (calcium voltage-gated channel subunit alpha1 A): Familial or sporadic hemiplegic migraine (ORPHA:569, occasional); migraine, familial hemiplegic, 1 (OMIM:141500)
- HIRA (histone cell cycle regulator): 22q11.2 deletion syndrome (ORPHA:567, very frequent)
- CFH (complement factor H): hemolytic uremic syndrome, atypical, susceptibility to, 1 (OMIM:235400)
- MT-CO3 (mitochondrially encoded cytochrome c oxidase III): MELAS (ORPHA:550, very frequent)
- GRN (granulin precursor): Semantic dementia (ORPHA:100069, very frequent); GRN-related frontotemporal lobar degeneration with Tdp43 inclusions (OMIM:607485, 20/20); Behavioral variant of frontotemporal dementia (ORPHA:275864, very frequent); 1 more
- PRNP (prion protein (Kanno blood group)): inherited Creutzfeldt-Jakob disease (OMIM:123400)
- MT-TS1 (mitochondrially encoded tRNA serine 1 (UCN)): MELAS (ORPHA:550, very frequent)
- STS (steroid sulfatase): Syndromic recessive X-linked ichthyosis (ORPHA:281090, frequent)
- SMARCAL1 (SNF2 related chromatin remodeling annealing helicase 1): Schimke immuno-osseous dysplasia (ORPHA:1830, occasional)
- TCOF1 (treacle ribosome biogenesis factor 1): Treacher-Collins syndrome (ORPHA:861, occasional)
- CYLD (CYLD lysine 63 deubiquitinase): frontotemporal dementia and/or amyotrophic lateral sclerosis 8 (OMIM:619132)
- HLA-DQB1 (major histocompatibility complex, class II, DQ beta 1): inherited Creutzfeldt-Jakob disease (OMIM:123400)
- NSDHL (NAD(P) dependent 3-beta-hydroxysteroid dehydrogenase NSDHL): CK syndrome (ORPHA:251383, very frequent)
- SCN1A (sodium voltage-gated channel alpha subunit 1): Familial or sporadic hemiplegic migraine (ORPHA:569, occasional)
- APP (amyloid beta precursor protein): Early-onset autosomal dominant Alzheimer disease (ORPHA:1020, occasional)
- HNRNPA2B1 (heterogeneous nuclear ribonucleoprotein A2/B1): Inclusion body myopathy with Paget disease of bone and frontotemporal dementia (ORPHA:52430, occasional)
- L2HGDH (L-2-hydroxyglutarate dehydrogenase): L-2-hydroxyglutaric aciduria (OMIM:236792); L-2-hydroxyglutaric aciduria (ORPHA:79314, occasional)
- PRRT2 (proline rich transmembrane protein 2): Familial or sporadic hemiplegic migraine (ORPHA:569, occasional)
- KCNC2 (potassium voltage-gated channel subfamily C member 2): developmental and epileptic encephalopathy 103 (OMIM:619913, 1/8)
- UBTF (upstream binding transcription factor): Childhood-onset motor and cognitive regression syndrome with extrapyramidal movement disorder (ORPHA:500180, frequent)
- ATP1A2 (ATPase Na+/K+ transporting subunit alpha 2): Familial or sporadic hemiplegic migraine (ORPHA:569, occasional); migraine, familial hemiplegic, 2 (OMIM:602481, 18/18)
- MT-CO1 (mitochondrially encoded cytochrome c oxidase I): MELAS (ORPHA:550, very frequent)
- MT-ND6 (mitochondrially encoded NADH dehydrogenase 6): MELAS (ORPHA:550, very frequent)
- MT-CO2 (mitochondrially encoded cytochrome c oxidase II): MELAS (ORPHA:550, very frequent)
- SEC24C (SEC24 homolog C, COPII component): 22q11.2 deletion syndrome (ORPHA:567, very frequent)
- PSEN1 (presenilin 1): Semantic dementia (ORPHA:100069, very frequent); Early-onset autosomal dominant Alzheimer disease (ORPHA:1020, occasional); Behavioral variant of frontotemporal dementia (ORPHA:275864, very frequent); 1 more
- NDUFA1 (NADH:ubiquinone oxidoreductase subunit A1): mitochondrial complex I deficiency, nuclear type 12 (OMIM:301020, 1/3)
- AMER1 (APC membrane recruitment protein 1): Osteopathia striata-cranial sclerosis syndrome (ORPHA:2780, occasional)
- MT-TL1 (mitochondrially encoded tRNA leucine 1 (UUA/G)): MELAS (ORPHA:550, very frequent)
- NF2 (NF2, moesin-ezrin-radixin like (MERLIN) tumor suppressor): Full NF2-related schwannomatosis (ORPHA:637, very rare)
- CKAP2L (cytoskeleton associated protein 2L): Filippi syndrome (ORPHA:3255, very frequent)
- MT-TF (mitochondrially encoded tRNA phenylalanine): MELAS (ORPHA:550, very frequent)
- MT-ND1 (mitochondrially encoded NADH dehydrogenase 1): MELAS (ORPHA:550, very frequent)
- NDUFB11 (NADH:ubiquinone oxidoreductase subunit B11): Microphthalmia with linear skin defects syndrome (ORPHA:2556, occasional)
- TREM2 (triggering receptor expressed on myeloid cells 2): Semantic dementia (ORPHA:100069, very frequent); polycystic lipomembranous osteodysplasia with sclerosing leukoencephalopathy 2 (OMIM:618193); Early-onset autosomal dominant Alzheimer disease (ORPHA:1020, occasional); 2 more
- MT-TQ (mitochondrially encoded tRNA glutamine): MELAS (ORPHA:550, very frequent)
- JMJD1C (jumonji domain containing 1C): 22q11.2 deletion syndrome (ORPHA:567, very frequent)
- HNRNPA1 (heterogeneous nuclear ribonucleoprotein A1): Inclusion body myopathy with Paget disease of bone and frontotemporal dementia (ORPHA:52430, occasional)
- POLR1D (RNA polymerase I and III subunit D): Treacher-Collins syndrome (ORPHA:861, occasional)
- DNM1L (dynamin 1L): DNM1L-related encephalopathy due to mitochondrial and peroxisomal fission defect (ORPHA:330050, occasional)
- CFHR3 (complement factor H related 3): hemolytic uremic syndrome, atypical, susceptibility to, 1 (OMIM:235400)
- PSEN2 (presenilin 2): Early-onset autosomal dominant Alzheimer disease (ORPHA:1020, occasional)
- ACTB (actin beta): Baraitser-Winter cerebrofrontofacial syndrome (ORPHA:2995, very frequent)
- TREX1 (three prime repair exonuclease 1): Retinal vasculopathy with cerebral leukoencephalopathy and systemic manifestations (ORPHA:247691, occasional)
- FAS (Fas cell surface death receptor): Vogt-Koyanagi-Harada disease (ORPHA:3437, occasional)
- TIA1 (TIA1 cytotoxic granule associated RNA binding protein): amyotrophic lateral sclerosis 26 with or without frontotemporal dementia (OMIM:619133, 3/9)
- NPPA (natriuretic peptide A): Isolated atrial standstill (ORPHA:1344, occasional)
- MT-TH (mitochondrially encoded tRNA histidine): MELAS (ORPHA:550, very frequent)
- FGFR1 (fibroblast growth factor receptor 1): Encephalocraniocutaneous lipomatosis (ORPHA:2396, frequent)
- HLA-DRB1 (major histocompatibility complex, class II, DR beta 1): Vogt-Koyanagi-Harada disease (ORPHA:3437, occasional)
- CFHR1 (complement factor H related 1): hemolytic uremic syndrome, atypical, susceptibility to, 1 (OMIM:235400)
- COX7B (cytochrome c oxidase subunit 7B): Microphthalmia with linear skin defects syndrome (ORPHA:2556, occasional)
- COMT (catechol-O-methyltransferase): 22q11.2 deletion syndrome (ORPHA:567, very frequent)
- RREB1 (ras responsive element binding protein 1): 22q11.2 deletion syndrome (ORPHA:567, very frequent)
- MICAL1 (microtubule associated monooxygenase, calponin and LIM domain containing 1): Epilepsy with auditory features (ORPHA:101046, frequent)
- CHMP2B (charged multivesicular body protein 2B): Semantic dementia (ORPHA:100069, very frequent); Behavioral variant of frontotemporal dementia (ORPHA:275864, very frequent); Progressive non-fluent aphasia (ORPHA:100070, very frequent)
- SETBP1 (SET binding protein 1): intellectual developmental disorder, autosomal dominant 29 (OMIM:616078, 1/6)
- GP1BB (glycoprotein Ib platelet subunit beta): 22q11.2 deletion syndrome (ORPHA:567, very frequent)
- SORL1 (sortilin related receptor 1): Early-onset autosomal dominant Alzheimer disease (ORPHA:1020, occasional)
- OCRL (OCRL inositol polyphosphate-5-phosphatase): Oculocerebrorenal syndrome of Lowe (ORPHA:534, very frequent)
- ATRX (ATRX chromatin remodeler): X-linked alpha-thalassemia-intellectual disability syndrome (ORPHA:847, very frequent)
- ACTG1 (actin gamma 1): Baraitser-Winter cerebrofrontofacial syndrome (ORPHA:2995, very frequent)
- TBX1 (T-box transcription factor 1): 22q11.2 deletion syndrome (ORPHA:567, very frequent)
- MT-TW (mitochondrially encoded tRNA tryptophan): MELAS (ORPHA:550, very frequent)
- PTPN22 (protein tyrosine phosphatase non-receptor type 22): Vogt-Koyanagi-Harada disease (ORPHA:3437, occasional)
- MAPT (microtubule associated protein tau): Semantic dementia (ORPHA:100069, very frequent); Progressive supranuclear palsy-progressive non-fluent aphasia syndrome (ORPHA:240112, occasional); Behavioral variant of frontotemporal dementia (ORPHA:275864, very frequent); 2 more
- GRIN2A (glutamate ionotropic receptor NMDA type subunit 2A): epilepsy, focal, with speech disorder and with or without impaired intellectual development (OMIM:245570, 9/72); Developmental and epileptic encephalopathy with spike-wave activation in sleep (ORPHA:725, occasional); Landau-Kleffner syndrome (ORPHA:98818, very frequent)
- CTNNB1 (catenin beta 1): Osteopathia striata-cranial sclerosis syndrome (ORPHA:2780, occasional)

Further genes annotated to more specific terms (9):
APOE DEPDC5 FA2H GJB1 LAMB1 NPRL2 NPRL3 PLP1 SCN3A
